microRNA set: negative regulation of fat cell differentiation
Species: Homo sapiens
Database: miEAA, miRPathDB GO Biological process mature

microRNAs (16):
- hsa-let-7c-3p
- hsa-miR-107
- hsa-miR-135a-5p
- hsa-miR-181a-5p
- hsa-miR-181b-5p
- hsa-miR-181c-5p
- hsa-miR-18a-5p
- hsa-miR-199a-5p
- hsa-miR-200c-3p
- hsa-miR-21-5p
- hsa-miR-22-3p
- hsa-miR-223-3p
- hsa-miR-27a-3p
- hsa-miR-29b-3p
- hsa-miR-29c-3p
- hsa-miR-34a-5p
